Disease: Multiple Sclerosis, Secondary Progressive
Species: Homo sapiens
Database: DisGeNET, all sources
UMLS: C0751965
Class: Disease or Syndrome

Score below 0.1, mostly text-mined (20):
IFNB1, IFNG, SOAT1, CSF2, IL2RA, IL17A, ISG20, LAMC2, LGALS3, MTR, CCL11, TNF, VEGFA, MBTPS1, CCL26, CCR9, FOXP3, RGMA, TGM6, MIR375
